AL021977.1
Homo sapiens, miEAA, NPInter mature

microRNAs (12):
hsa-miR-106a-3p hsa-miR-143-3p hsa-miR-212-5p hsa-miR-34a-3p hsa-miR-34c-5p hsa-miR-362-5p hsa-miR-449a hsa-miR-449b-3p hsa-miR-4770 hsa-miR-485-3p hsa-miR-6088 hsa-miR-6884-5p
